Organism: Homo sapiens
Source: miEAA, GO Annotations indirect mature

microRNAs (81):
hsa-miR-16-5p, hsa-miR-155-5p, hsa-miR-25-3p, hsa-miR-6809-5p, hsa-miR-3609, hsa-miR-3680-3p, hsa-miR-4318, hsa-miR-208b-5p, hsa-miR-7-5p, hsa-miR-548ah-5p, hsa-miR-92b-3p, hsa-miR-4429, hsa-miR-424-5p, hsa-miR-548d-3p, hsa-miR-2681-5p, hsa-miR-561-3p, hsa-miR-4742-5p, hsa-miR-6814-5p, hsa-miR-545-3p, hsa-miR-9-3p, hsa-miR-557, hsa-miR-497-5p, hsa-miR-3064-3p, hsa-miR-490-3p, hsa-miR-3133,
hsa-miR-1910-3p, hsa-miR-4774-5p, hsa-miR-367-3p, hsa-miR-3622b-3p, hsa-miR-548h-3p, hsa-miR-892a, hsa-let-7b-5p, hsa-miR-4760-5p, hsa-miR-4474-3p, hsa-miR-450b-5p, hsa-miR-2467-3p, hsa-miR-6815-3p, hsa-miR-15a-5p, hsa-miR-320a-3p, hsa-miR-3140-3p, hsa-miR-548bb-3p, hsa-miR-302f, hsa-miR-4468, hsa-miR-4693-5p, hsa-miR-15b-5p, hsa-miR-507, hsa-miR-532-5p, hsa-miR-4446-5p, hsa-miR-32-3p, hsa-miR-548z,
hsa-miR-6077, hsa-miR-6511b-5p, hsa-miR-218-5p, hsa-miR-6838-5p, hsa-miR-548ac, hsa-miR-18a-5p, hsa-miR-193b-5p, hsa-miR-320d, hsa-miR-3622a-3p, hsa-miR-195-5p, hsa-miR-92a-3p, hsa-miR-8061, hsa-miR-619-3p, hsa-miR-6811-5p, hsa-miR-320c, hsa-miR-375-3p, hsa-miR-3923, hsa-miR-186-5p, hsa-miR-6511a-5p, hsa-miR-320b, hsa-miR-208a-5p, hsa-miR-4715-3p, hsa-miR-124-3p, hsa-miR-32-5p, hsa-miR-153-5p,
hsa-miR-5585-3p, hsa-miR-133a-3p, hsa-miR-4708-3p, hsa-miR-6765-3p, hsa-miR-363-3p, hsa-miR-3714

microRNA set: positive regulation of ephrin receptor signaling pathway (GO:1901189)
